Organism: Canis lupus familiaris
Source: Gene Ontology annotations
Aspect: biological process
Evidence codes: IEA electronic annotation

Genes annotated directly (1):
- SPAG17 (sperm associated antigen 17): involved in, IEA

GO term: intramanchette transport
The movement of vesicles and protein complexes carried out by molecular motors, kinesins and dynein, along the microtubule tracks within the manchette and by myosin along actin filaments.
Identifier: GO:1990953
Parent terms: is a protein-containing complex localization; is a protein transport along microtubule; part of spermatid development
